Set: TG(16:1(9Z)/22:4(7Z,10Z,13Z,16Z)/22:6(4Z,7Z,10Z,13Z,16Z,19Z))
Species: Homo sapiens
Database: Harmonizome dataset HMDB Metabolites of Enzymes
Link: http://www.hmdb.ca/metabolites/HMDB48895
Set type: metabolite
Association: protein-metabolite associations by manual literature curation
Measurement: association by literature curation

Genes (34):
APOA1, APOA4, APOA5, APOB, APOC3, APOE, CD36, CEL, CES1, CETP, CPT1A, CPT1B, CPT2, DGAT1, DGAT2, LIPA, LIPC, LIPE, LIPF, LIPG, LPL, MGLL, MOGAT1, MOGAT2, MOGAT3,
MTTP, P4HB, PLB1, PNLIP, PNLIPRP1, PNLIPRP2, PNPLA3, PNPLA4, SLC27A1
